Organism: Homo sapiens
Source: ChEA3 tissue library, other lower GI
Content: genes co-expressed with the factor in samples of this tissue

Co-expressed genes (300):
ZFTRAF1, PTGDS, DNTTIP1, RAB11B, POMGNT2, CTSH, PCIF1, UBXN6, AP2A1, DHX30, SLC27A3, MDK, DDAH2, TUBG2, SSBP4, SF3B2, ARAF, CENPT, ISYNA1, CDC42EP2, IRF3, CACNB3, FKBP8, PTOV1, PALM,
PLD3, AC012314.1, AC012314.2, AC012314.3, AC012314.4, AC012314.5, AC012314.6, RRP7BP, EIF3G, SPSB3, PRMT1, RPS12, MAPRE3, CIRBP, LRP3, CCS, TMEM175, MLF2, RPS5, SLC75A1, SNRPN, NELFB, USP11, BTBD2, CD99,
ZNF574, COL23A1, EEFSEC, DBP, GPS1, ERCC1, RNH1, LINC02572, LMF2, ZBTB48, FXYD1, TGFBR3L, TRMT2A, BBLN, PNKD, RPS8, OBSL1, KLHL22, TSEN34, EGLN2, FUZ, SEZ6L2, PCDHGC3, FAAP100, ARFRP1,
EEF1D, GPR137, COX4I2, CDC37, MAN1B1, CAMK1, TADA3, PRKCSH, TSPAN4, TRMT61A, CTU2, CPNE1, SAFB, RABAC1, RPL12, SHFL, ERGIC3, HYI, MBD3, NOC4L, MCRIP1, NFKBIL1, DMWD, CARM1, FES,
CYBC1, RPL29, LCAT, PCBP4, BCKDK, CHID1, CD2BP2, VAMP5, MAF1, SGTA, PEMT, SART1, DNAJC4, PPP5C, DYRK1B, GDI1, GAS6, SCAMP4, BORCS8-MEF2B, YIPF3, PCED1A, SMARCB1, PDLIM4, SLC3A2, RPL11,
COPS6, MEN1, LRPAP1, FAHD2CP, MXD4, B3GAT3, RBM10, CRTC1, SAP30BP, VWA1, PRDX2, TSSC4, TOP1MT, RELA, GTF3C5, RPL10, RPL18A, UNC13D, SF3A2, TGFB1I1, ALKBH7, UBALD1, NUDC, RAB3IL1, PPT2,
SLC25A6, C12orf57, CTSF, EMD, PRPF40B, MRPL4, RARRES2, DCAF15, CENPB, RTL8A, FAH, RPS20, CLASRP, DNPH1, TCEA2, AKR7A2, AP2S1, IFITM1, BIN1, BABAM1, SLC66A2, PHETA2, NAXE, NUBP2, TCF25,
UBE2M, PSMC5, SIX5, RTN2, RNPS1, PSMD4, RHBDD3, QTRT1, AHDC1, NOB1, GMPPA, SYNGR1, YIF1A, HAX1, SSR2, ARF5, NT5C3B, SNHG32, SF3B5, NTHL1, GRWD1, BEX3, WBP1, FOXN1, BAD,
PIP5KL1, FZD2, RPL10A, GPAA1, ACAP1, RAMP1, ELOF1, CST3, TMEM219, MTMR9LP, DYNLL1, GNL1, HSPB1, ABHD14B, PPT2-EGFL8, APBB1, PPP1R14A, PGLS, C8orf33, R3HCC1, RPL18, NRXN2, RPS13, DNAJC18, POLR2E,
OTUD5, ZNF358, ISOC2, RPL30, DHRS12, HMG20B, PTPN23, PSMD2, COX7A1, CLTA, GNB2, ADAMTS7, ATG9A, IGHVII-30-43, SNX17, CDIPT, PARK7, SLC2A4RG, ZNF446, TMEM222, UBTF, UBXN1, BOK, PKN1, WDR83OS,
RPS23, LIMD2, GPC1, BSG, PRCC, NSMF, RTN4R, RRP1, ING4, TMEM109, VARS1, ZNF581, ZNF580, AIP, CTDSP1, NR1H2, RFNG, MRPL38, ZNF385A, RTL8C, CXXC5, FLYWCH2, WDR86, ALG3, HNRNPUL1,
CSNK1E, SGF29, DPM2, LHPP, A1BG, TMEM161A, CD81, DDX49, RPS15A, MVB12A, C11orf68, RP11-80H18.3, NACA, BORCS6, PTN, KLK8, ENTR1, PLTP, MLST8, CLEC11A, STOML2, CCDC124, RPS17, DCTN2, RPS21

Transcription factor: ZNF467 (zinc finger protein 467)
